GO Biological Process Annotations 2023
Organism: Homo sapiens
Source: Harmonizome
curated annotations of genes with biological processes

negative regulation of phagocytosis, engulfment: CD300A
  Any process that stops, prevents, or reduces the frequency, rate or extent of the internalization of bacteria, immune complexes and other particulate matter or of an apoptotic cell by phagocytosis. (Gene Ontology, GO_0060101)
regulation of heart morphogenesis: SMO
  Any process that modulates the frequency, rate or extent of heart morphogenesis. (Gene Ontology, GO_2000826)
negative regulation of muscle tissue development: BMP4, SIRT2, SOX15, TGFB1, USP19
  Any process that stops, prevents or reduces the frequency, rate or extent of muscle tissue development. (Gene Ontology, GO_1901862)
response to dsDNA: EPG5, RIOK3
lactose catabolic process: LCT
diphosphate metabolic process: PPA2
  The chemical reactions and pathways involving diphosphate, the anion or salt of diphosphoric acid. (Gene Ontology, GO_0071344)
epoxide metabolic process: ALOX12, EPHX1, EPHX2, EPHX3
dTMP biosynthetic process: DUT, TYMS
  The chemical reactions and pathways resulting in the formation of dTMP, deoxyribosylthymine monophosphate (2'-deoxyribosylthymine 5'-phosphate). (Gene Ontology, GO_0006231)
regulation of metanephric glomerulus development: PAX2, RET
  Any process that modulates the rate, frequency or extent of metanephric glomerulus development, the progression of the metanephric glomerulus over time from its initial formation until its mature state. The metanephric glomerulus is a capillary tuft surrounded by Bowman's capsule in nephrons of the vertebrate kidney, or metanephros. (Gene Ontology, GO_0072298)
regulation of sister chromatid segregation: RMI2
  Any process that modulates the frequency, rate or extent of sister chromatid segregation. (Gene Ontology, GO_0033045)
regulation of synaptic activity: MEF2C, RELN
  Any process that modulates the frequency, rate or extent of synaptic activity, the controlled release of neurotransmitters into the synaptic cleft and their subsequent detection by a postsynaptic cell. (Gene Ontology, GO_0060025)
neural tube formation: SLC39A12
  The formation of a tube from the flat layer of ectodermal cells known as the neural plate. This will give rise to the central nervous system. (Gene Ontology, GO_0001841)
regulation of glomerulus development: BMP4, NOG, PPP3CA
  Any process that modulates the rate, frequency or extent of glomerulus development, the progression of the glomerulus over time from its initial formation until its mature state. The glomerulus is a capillary tuft surrounded by Bowman's capsule in nephrons of the vertebrate kidney. (Gene Ontology, GO_0090192)
paranodal junction assembly: CD9, CNTNAP1, EPB41L3
  Formation of the junction between an axon and the glial cell that forms the myelin sheath. Paranodal junctions form at each paranode, i.e. at the ends of the unmyelinated nodes of Ranvier. (Gene Ontology, GO_0030913)
zonula adherens maintenance: CAMSAP3, KIFC3, PLEKHA7
  Maintaining the zonula adherens junction, the cell-cell adherens junction formed near the apex of epithelial cells. (Gene Ontology, GO_0045218)
peptidyl-arginine deglycation: PARK7
tRNA re-export from nucleus: XPOT
endothelial cell morphogenesis: MET, STC1
  The change in form (cell shape and size) that occurs during the differentiation of an endothelial cell. (Gene Ontology, GO_0001886)
peptidyl-histidine methylation, to form tele-methylhistidine: METTL18
elastin catabolic process: CTSL, MMP12
cholesterol import: APOA1, CD36, LDLR, SCARB1, STARD4, STARD5
  The directed movement of cholesterol into a cell or organelle. (Gene Ontology, GO_0070508)
interleukin-33-mediated signaling pathway: IL33, IL33R
  A series of molecular signals initiated by the binding of interleukin-33 to a receptor on the surface of a cell, and ending with regulation of a downstream cellular process, e.g. transcription. (Gene Ontology, GO_0038172)
dopamine secretion: KPNA4, SLC18A2, TGM2
regulation of neutrophil mediated cytotoxicity: DNASE1, DNASE1L3
  Any process that modulates the rate, frequency or extent of neutrophil mediated killing of a target cell, the directed killing of a target cell by a neutrophil. (Gene Ontology, GO_0070948)
regulation of dendritic cell dendrite assembly: CCL19, CCL21, CCR7
  Any process that modulates the frequency, rate or extent of dendritic cell dendrite assembly. (Gene Ontology, GO_2000547)
cardiac vascular smooth muscle cell development: NOTCH1, VEGFA
  The process whose specific outcome is the progression of a cardiac vascular smooth muscle cell over time, from its formation to the mature state. (Gene Ontology, GO_0060948)
cysteine biosynthetic process via cystathionine: CTH
vitamin E metabolic process: CYP4F12, CYP4F2, NPC1L1, NQO1
  The chemical reactions and pathways involving vitamin E, tocopherol, which includes a series of eight structurally similar compounds. Alpha-tocopherol is the most active form in humans and is a powerful biological antioxidant. (Gene Ontology, GO_0042360)
negative regulation of oocyte maturation: NPPC, WEE2
  Any process that stops, prevents or reduces the frequency, rate or extent of oocyte maturation. (Gene Ontology, GO_1900194)
regulation of fat cell apoptotic process: SPTLC1
